Organism: Bos taurus
Source: Gene Ontology annotations
Aspect: biological process
Evidence codes: IBA biological aspect of ancestor; IEA electronic annotation; ISS sequence or structural similarity

Genes annotated directly (2):
- CCL3 (chemokine (C-C motif) ligand 3): involved in, ISS
- PRNP (prion protein): involved in, IBA

Genes annotated directly: involved in, IEA (11):
TREM2 RAMP3 NEUROD2 HTT PDGFRB PTPRC EDN2 GRM5 NMUR1 EDN1 P2RX4

Further genes annotated to more specific terms (8):
- PCP4 (Purkinje cell protein 4)
- SLC9A1 (solute carrier family 9 member A1)
- CIB1 (calcium and integrin binding 1)
- LMCD1 (LIM and cysteine rich domains 1)
- CHP2 (calcineurin like EF-hand protein 2)
- PTBP1 (polypyrimidine tract binding protein 1)
- C28H10orf71 (chromosome 28 C10orf71 homolog)
- IGF1 (insulin like growth factor 1)

GO term: positive regulation of calcium-mediated signaling
Any process that activates or increases the frequency, rate or extent of calcium-mediated signaling.
Identifier: GO:0050850
Synonyms: positive regulation of calcium-mediated signalling; up regulation of calcium-mediated signaling; up-regulation of calcium-mediated signaling; upregulation of calcium-mediated signaling
Parent terms: is a regulation of calcium-mediated signaling; is a positive regulation of intracellular signal transduction
Regulates: positively regulates calcium-mediated signaling
Child terms with annotated genes: positive regulation of calcineurin-mediated signaling (7); positive regulation of CAMKK-AMPK signaling cascade (2)
